gga-miR-7437-5p
Gallus gallus, miRDB v6.0

Method: targets predicted by MirTarget, scored from 50 to 100; a score above 80 is most likely real

Predicted targets, score 80 to 90 (70):
IRF2BPL, ATE1, GLP2R, RPRD1A, MBTPS2, INTS6, GTF2A2, RABGAP1L, CTDSPL2, SATB1, LIMCH1, POLK, CALM2, XKR4, DCDC2, TRAF3, FAT1, SYNJ1, DDX3X, DNAJC21, ROCK1, ABHD10, RAE1, RAB11FIP2, GPATCH2L,
GABRA4, TTC39B, TXLNB, ASB1, SYTL5, HAGH, DCLK1, SPATA17, TARDBP, PUM2, CHL1, NET1, TSHZ2, IDS, JPH1, ZNF518B, ZYG11B, STK17B, RSBN1L, ACSM4, EXTL2, SPON2, LOC107055197, CAMK1D, NOL10,
TMEM9, PHYHIPL, UBN2, DNM3, ENTPD7, MANEA, PACSIN2, STK39, ARHGAP6, ARHGEF18, DCX, SEMA6D, UBE2W, UBR3, CCSER2, PIK3R3, ATRNL1, JAKMIP2, APBB2, MYNN

Predicted targets, score 90 to 100 (20):
- TBX18 (T-box transcription factor 18)
- ZC3H12B (zinc finger CCCH-type containing 12B)
- HMGCLL1 (3-hydroxy-3-methylglutaryl-CoA lyase like 1)
- YPEL2 (yippee like 2)
- CA3 (carbonic anhydrase 3B)
- FOXN2 (forkhead box N2)
- PROSER2 (proline and serine rich 2)
- CEP70 (centrosomal protein 70)
- PENK (proenkephalin)
- TMEM70 (transmembrane protein 70)
- EXOC5 (exocyst complex component 5)
- MYEF2 (myelin expression factor 2)
- SEPTIN2 (septin 2)
- SOCS6 (suppressor of cytokine signaling 6)
- SNAP91 (synaptosome associated protein 91)
- MYCN (v-myc avian myelocytomatosis viral oncogene neuroblastoma derived homolog)
- THAP10 (THAP domain containing 10)
- GUCY1A2 (guanylate cyclase 1 soluble subunit alpha 2)
- RAB28 (RAB28, member RAS oncogene family)
- ALS2L (ALS2 C-terminal like)

Transcript models since retired from RefSeq, score 80 or more (101):
NM_001031236 XM_003641316 XM_004935990 XM_004936092 XM_004936093 XM_004936094 XM_004936095 XM_004936096 XM_004936099 XM_004936106 XM_015275322 XM_015275946 XM_015276045 XM_015277214 XM_015277216 XM_015277222 XM_015278073 XM_015278173 XM_015278174 XM_015278175 XM_015278176 XM_015278177 XM_015278178 XM_015278179 XM_015280412
XM_015281308 XM_015281411 XM_015282785 XM_015283940 XM_015283943 XM_015283944 XM_015284639 XM_015284640 XM_015284641 XM_015284642 XM_015284643 XM_015284644 XM_015284645 XM_015284647 XM_015284649 XM_015284650 XM_015284651 XM_015284652 XM_015284653 XM_015284654 XM_015284655 XM_015284656 XM_015284658 XM_015284659 XM_015284660
XM_015284661 XM_015284730 XM_015284901 XM_015285456 XM_015285457 XM_015285458 XM_015285459 XM_015285561 XM_015285562 XM_015285563 XM_015285564 XM_015286424 XM_015286425 XM_015286426 XM_015286428 XM_015286429 XM_015286430 XM_015286431 XM_015286432 XM_015287818 XM_015287823 XM_015287963 XM_015287966 XM_015287969 XM_015287974
XM_015289393 XM_015289608 XM_015290558 XM_015291203 XM_015291937 XM_015291940 XM_015291941 XM_015291942 XM_015291943 XM_015291944 XM_015291945 XM_015291947 XM_015293214 XM_015293216 XM_015294193 XM_015294195 XM_015294199 XM_015295784 XM_015295785 XM_015296408 XM_015296409 XM_015297810 XM_015300164 XM_015300165 XM_418719
XM_420680
